Phenotype: nuclear fusion during mating: delayed
Species: Saccharomyces cerevisiae S288C
Database: Saccharomyces Genome Database phenotype annotations
Description: The fusion of the nuclei of two mating cells.

Genes whose perturbation gives this phenotype (1):
- FUS1 (Fus1p): null, classical genetics, delayed >1 hour, possibly due to retarded fusion pore expansion in bilateral matings; vacuole mixing PMID:16495338
